# positive regulation of natural killer cell mediated cytotoxicity directed against tumor cell target

Organism: Bos taurus
Source: Gene Ontology annotations
Aspect: biological process
Evidence codes: IEA electronic annotation

Any process that activates or increases the frequency, rate, or extent of natural killer cell mediated cytotoxicity directed against tumor cell target.

Genes annotated directly (3):
- CD226 (CD226 molecule): involved in, IEA
- IL12B (interleukin 12B): involved in, IEA
- NECTIN2 (nectin cell adhesion molecule 2): involved in, IEA

Identifier: GO:0002860
Synonyms: up regulation of natural killer cell mediated cytotoxicity directed against tumor cell target; up-regulation of natural killer cell mediated cytotoxicity directed against tumor cell target; upregulation of natural killer cell mediated cytotoxicity directed against tumor cell target
Parent terms: is a positive regulation of natural killer cell mediated immune response to tumor cell; is a regulation of natural killer cell mediated cytotoxicity directed against tumor cell target; is a positive regulation of natural killer cell mediated cytotoxicity
Regulates: positively regulates natural killer cell mediated cytotoxicity directed against tumor cell target
